RORC (RAR related orphan receptor C)
Homo sapiens, ChEA3 tissue library, breast

Content: genes co-expressed with the factor in samples of this tissue

Co-expressed genes (300):
THNSL2, MUC1, CISH, ZBTB7B, RGL2, TCEA3, DCAF8, INTS3, HPN, SLC44A4, LRIG1, METTL25B, CERS4, PLEKHA6, CLK2, AUTS2, ARSD, REEP6, MLPH, ERBB3, IFT140, DTX3, C2orf72, FAAH, P4HTM,
ZNF862, CREB3L4, DNALI1, NECTIN4, ARHGEF38, TJP3, BBS1, TMC4, RUSF1, STK36, EPS8L1, MBD6, CACFD1, TMEM63A, THBS3, ENGASE, NUMA1, ADCY6, TP53I11, MEF2D, PILRB, POLL, ACVR1B, BNIPL, TSPOAP1,
ZSWIM8, SLC49A3, ECHDC2, ICA1, KDM4B, DHX58, SEMA4A, TMEM268, LMBR1L, IKBKB, KIAA0319L, JMJD7-PLA2G4B, USP54, GABBR1, CAMSAP3, B4GALT3, IFT122, USP21, KANSL3, CELSR1, CGN, PBX1, LRRN2, TMEM254, CES4A,
TMEM25, ADAMTS13, FAHD2B, AHSA2P, VPS39, PYGO2, CPT1B, EFHD1, PHKA2, POGZ, YY1AP1, NAIP, ZNF552, PPOX, TMEM8B, PARP6, RCOR3, WBP1, ASAP3, NIT1, PLEKHH3, AC005077.14, TTLL3, CFAP44, NPC1L1,
CPLX1, ELAPOR1, GTF2IRD2B, CNKSR1, TLE6, D2HGDH, EFNA1, TMEM198B, VILL, AZGP1, CCDC40, RUNDC1, EVL, FLAD1, R3HDM2, SCMH1, CSAD, EPHX2, CASZ1, SLC2A10, MAGED2, SUOX, ZMAT1, GOLGA2P5, KHDC4,
KIAA0040, ZMYND10, IFT172, SLC22A17, LGALS8, PDCD4, UVSSA, ELF3, PIGQ, MAPT, IRX5, ACOX2, SLC52A3, TGFB3, CAPN13, PGAP2, L3MBTL1, TRIM3, NFATC4, SHC2, NEIL1, KLHDC9, RRP7BP, BHLHE40, HDAC11,
APBB3, LRG1, MTARC2, SPEF1, PRSS8, CRABP2, CIRBP, TPCN1, TTC6, KMT5C, ARHGAP32, TMEM125, SYNE4, TMPRSS3, C4B, GLUL, SLC39A11, SELENBP1, AP1G2, TSC2, GSTM2, ZNF213, MLLT6, TRAF5, TMEM144,
PPFIBP2, PCED1A, GALNT6, PTPRT, CRIP2, SOX13, IGSF8, FBXW4, ATOSA, ZNF692, REPIN1, PLXNB1, CRACR2B, VAV3, GLULP6, RARA, ROGDI, ACBD4, RAB11FIP4, ENPP5, F7, COBL, CTSF, HID1, CHDH,
VASH1, ZSCAN18, ARFIP2, CAPN8, CCDC191, NHSL3, ATP8A2P1, AKR7A3, AZGP1P1, MCF2L, ZNF467, SYNGAP1, CFL1P7, POLM, CCDC24, KIAA1217, OR10J5, HSF4, CD46, TC2N, CMYA5, GTF2IP20, KATNIP, LL0XNC01-221F2.2, SLC25A29,
ROR2, LZTR1, RAB25, BCAM, SIRT3, LUC7L, DRC3, PRR36, SEMA4G, EFS, MST1, C4A, PPP2R5A, ZNF514, TNFRSF14, SRRM2, CRELD1, ARHGAP8, ZNF83, BTG2, IVD, GRAMD4P1, EFCC1, IRF2BP2, RP11-471N19.1,
FN3K, TESMIN, AGAP4, ABCC11, CLSTN3, SIDT2, SLC7A8, GSDMD, FRY, CFAP410, RP11-812E19.5, SYT17, LTBP3, TMEM80, NISCH, ABHD14B, PATZ1, RABL2B, ZNF385A, ALAD, UVRAG, ZNF875, HDAC6, IL17RC, NFIC,
ACCS, GPRC5C, CHKB-CPT1B, AGAP5, PEX16, PSD4, DVL3, FCSK, CDK5RAP3, DDR1, CHAD, CCDC159, SUSD6, GGA1, CARD14, PAN2, TBX3, WDR6, LINGO4, OTUD7B, TMCO4, ARHGAP40, MAPK8IP2, HCN3, WASH2P
